# positive regulation of transcription from rna polymerase iii promoter

Organism: Homo sapiens
Source: Harmonizome dataset GO Biological Process Annotations
Set type: biological process
Association: gene-biological process associations from curated gene annotations
Measurement: association by literature curation

Any process that activates or increases the frequency, rate or extent of transcription from an RNA polymerase III promoter. (Gene Ontology, GO_0045945)

Genes (11):
- ICE1 (interactor of little elongation complex ELL subunit 1)
- CHD8 (chromodomain helicase DNA binding protein 8)
- ELL (elongation factor for RNA polymerase II)
- RPTOR (regulatory associated protein of MTOR complex 1)
- FOXA2 (forkhead box A2)
- CEBPA (CCAAT enhancer binding protein alpha)
- ICE2 (interactor of little elongation complex ELL subunit 2)
- ZC3H8 (zinc finger CCCH-type containing 8)
- AR (androgen receptor)
- ERBB2 (erb-b2 receptor tyrosine kinase 2)
- MTOR (mechanistic target of rapamycin kinase)

Link: http://amigo.geneontology.org/amigo/term/GO:0045945
